Relations of Homo sapiens OR10H3 in curated interaction databases, through Pathway Commons

OR10H3 interacts with CYB5A (BioGRID) [PMID 26186194]; FAHD1 (IntAct/BioGRID) [PMID 26186194, 28514442]; HMGCS1 (IntAct/BioGRID) [PMID 26186194, 28514442, 33961781]; IRGQ (IntAct/BioGRID) [PMID 28514442, 33961781]; LASP1 (IntAct/BioGRID) [PMID 26186194, 28514442, 33961781]; NME2 (BioGRID) [PMID 33961781]; PAK2 (IntAct/BioGRID) [PMID 26186194, 28514442, 33961781]; PLS1 (IntAct/BioGRID) [PMID 28514442, 33961781].